# BCR signaling pathway

Organism: Mus musculus
Source: NCI-Nature Pathway Interaction Database, Enrichment Map gene sets
Note: members projected from human orthologs

Genes (63):
- Akt1 (Akt serine/threonine kinase 1)
- Bcl10 (B cell leukemia/lymphoma 10)
- Bcl2a1d (B cell leukemia/lymphoma 2 related protein A1d)
- Blnk (B cell linker)
- Btk (Bruton agammaglobulinemia tyrosine kinase)
- Camk2g (calcium/calmodulin-dependent protein kinase II gamma)
- Card11 (caspase recruitment domain family, member 11)
- Cd19 (CD19 antigen)
- Cd22 (CD22 antigen)
- Cd72 (CD72 antigen)
- Cd79a (CD79A antigen (immunoglobulin-associated alpha))
- Cd79b (CD79B antigen)
- Chuk (conserved helix-loop-helix ubiquitous kinase)
- Csk (c-src tyrosine kinase)
- Dapp1 (dual adaptor for phosphotyrosine and 3-phosphoinositides 1)
- Dok1 (docking protein 1)
- Elk1 (ETS transcription factor ELK1)
- Ets1 (Ets proto-oncogene 1, transcription factor)
- Fcgr2b (Fc receptor, IgG, low affinity IIb)
- Fos (Fos proto-oncogene, AP-1 transcription factor subunit)
- Grb2 (growth factor receptor bound protein 2)
- Hras (Hras proto-oncogene, GTPase)
- Ibtk (inhibitor of Bruton agammaglobulinemia tyrosine kinase)
- Ikbkb (inhibitor of kappaB kinase beta)
- Ikbkg (inhibitor of kappaB kinase gamma)
- Inpp5d (inositol polyphosphate-5-phosphatase D)
- Jun (Jun proto-oncogene, AP-1 transcription factor subunit)
- Lyn (Lyn proto-oncogene, Src family tyrosine kinase)
- Malt1 (MALT1 paracaspase)
- Map2k1 (mitogen-activated protein kinase kinase 1)
- Map3k1 (mitogen-activated protein kinase kinase kinase 1)
- Map3k7 (mitogen-activated protein kinase kinase kinase 7)
- Map4k1 (mitogen-activated protein kinase kinase kinase kinase 1)
- Mapk1 (mitogen-activated protein kinase 1)
- Mapk14 (mitogen-activated protein kinase 14)
- Mapk3 (mitogen-activated protein kinase 3)
- Mapk8 (mitogen-activated protein kinase 8)
- Nfatc1 (nuclear factor of activated T cells, cytoplasmic, calcineurin dependent 1)
- Nfkb1 (nuclear factor of kappa light polypeptide gene enhancer in B cells 1, p105)
- Nfkbia (nuclear factor of kappa light polypeptide gene enhancer in B cells inhibitor, alpha)
- Nfkbib (nuclear factor of kappa light polypeptide gene enhancer in B cells inhibitor, beta)
- Pag1 (phosphoprotein associated with glycosphingolipid microdomains 1)
- Pdpk1 (3-phosphoinositide dependent protein kinase 1)
- Pik3ca (phosphatidylinositol-4,5-bisphosphate 3-kinase catalytic subunit alpha)
- Pik3r1 (phosphoinositide-3-kinase regulatory subunit 1)
- Plcg2 (phospholipase C, gamma 2)
- Pou2f2 (POU domain, class 2, transcription factor 2)
- Ppp3ca (protein phosphatase 3, catalytic subunit, alpha isoform)
- Ppp3cb (protein phosphatase 3, catalytic subunit, beta isoform)
- Ppp3cc (protein phosphatase 3, catalytic subunit, gamma isoform)
- Pten (phosphatase and tensin homolog)
- Ptpn6 (protein tyrosine phosphatase, non-receptor type 6)
- Ptprc (protein tyrosine phosphatase receptor type C)
- Rac1 (Rac family small GTPase 1)
- Raf1 (Raf1 proto-oncogene, serine/threonine kinase)
- Rasa1 (RAS p21 protein activator 1)
- Rela (Rela proto-oncogene, NFKB subunit)
- Sh3bp5 (SH3-domain binding protein 5 (BTK-associated))
- Shc1 (src homology 2 domain-containing transforming protein C1)
- Sos1 (SOS Ras/Rac guanine nucleotide exchange factor 1)
- Syk (spleen tyrosine kinase)
- Traf6 (TNF receptor-associated factor 6)
- Vav2 (vav guanine nucleotide exchange factor 2)
